Organism: Homo sapiens
Source: Enrichr library CellMarker 2024
Set type: marker genes of a cell type
Resource: http://bio-bigdata.hrbmu.edu.cn/CellMarker/

Genes (32):
ANK3 AQP3 CCR7 CD27 CD28 CD38 CD3D CD3E CD8A CD8B CST7 ERBB2 GPR183 GZMA HLA-A HLA-B HLA-C ICOS IKZF3 NCAM1 NKG7 PRDM1 PRF1 PTPRC SELL
THEMIS TIRAP TLR1 TLR10 TLR6 TNFRSF8 ZBTB38

Gene set: CD8+ T Cell Blood Human
